Organism: Homo sapiens
Source: Enrichr library Rare Diseases AutoRIF ARCHS4 Predictions
Set type: genes associated with a disease
Resource: https://amp.pharm.mssm.edu/geneshot/

Genes (200):
ABCD1 ABHD12 ABR ACP2 ACP5 ADA2 ADAP2 AMDHD2 AMPD3 ANAPC2 ANXA11 AP1B1 AP5B1 AP5Z1 APH1A APOE ARAP1 ARHGAP31 ARHGEF10L ARHGEF11 ARHGEF2 ARL8A ASAH1 ATP6AP1 ATP6V1B2
BCL3 C1QA C1QC C3AR1 C5AR1 CAPG CCR1 CCR5 CD14 CD163 CD4 CD68 CD81 CD84 CEBPB CHMP4B CHST11 CLCN7 CLPTM1 CMKLR1 CREG1 CSF1R CTSA CTSB CTSD
CTSH CTSL CTSS CTSZ CXCL16 CYBA CYBB CYFIP1 CYP27A1 DNM2 DPP7 EHBP1L1 EMILIN2 ENG FAM20C FCGRT FPR3 FTH1 FTL FUCA1 FURIN GAA GAK GM2A GNAI2
GNB2 GNS GPNMB GPR84 GRAMD4 GRINA GRN HCK HEXB HK3 HMOX1 HS1BP3 ICAM1 IFI30 IFNGR2 INF2 ITGAM ITGAX KCNK13 KIAA0930 LAMP1 LGALS9 LGMN LHFPL2 LILRB2
LILRB4 MAN2B1 MAP3K11 MAPKAPK2 METRNL MGAT1 MINK1 MMP19 MMP9 MYO9B NAGLU NCF2 NINJ1 NPC2 NPL NR1H3 NUCB1 OGFR OSCAR PFKFB3 PI4K2A PIK3R5 PILRA PKD2L1 PLA2G7
PLAUR PLD3 PLEKHM2 PLEKHO2 PLXNB2 PLXND1 PNPLA6 PPP1R12C PRKCD PSAP RAB20 RAB35 RAB5C RAB7B RAPGEF1 RASSF4 RNASE1 RNH1 RP11-295K3.1 RXRA SBNO2 SDF4 SIGLEC1 SIGLEC9 SIRPA
SLAMF8 SLC15A3 SLC36A1 SLC37A2 SLC38A10 SLC43A2 SLC49A3 SLC66A2 SLC8B1 SLCO2B1 SPHK1 SPI1 SQOR SQSTM1 SRC STAB1 STK40 TAOK2 TBC1D2 TBC1D9B TCIRG1 TFE3 TGOLN2 TICAM1 TLN1
TMBIM1 TMEM127 TMEM259 TNFRSF14 TNFRSF1B TNFSF13 TNIP1 TNS3 TOM1 TPCN1 TPP1 TREM2 TRPM2 TSPAN4 TTYH3 TYMP TYROBP UAP1L1 UNC93B1 USF2 VAC14 VSIG4 WDR81 ZNF710 ZSWIM8

Gene list: Ceroid lipofuscinosis neuronal 6
